GO0005244 voltage gated ion channel activity
Mus musculus, miEAA, miRWalk GO mature

microRNAs (26):
mmu-let-7b-5p mmu-miR-124-3p mmu-miR-136-5p mmu-miR-140-5p mmu-miR-149-5p mmu-miR-15a-5p mmu-miR-17-5p mmu-miR-181a-5p mmu-miR-190a-5p mmu-miR-19b-3p mmu-miR-223-3p mmu-miR-24-3p mmu-miR-26a-5p mmu-miR-297a-5p mmu-miR-301b-3p mmu-miR-30e-5p mmu-miR-324-3p mmu-miR-340-5p mmu-miR-34b-5p mmu-miR-362-5p mmu-miR-425-5p mmu-miR-451a mmu-miR-541-5p mmu-miR-758-3p mmu-miR-7b-5p
mmu-miR-9-5p
